Organism: Homo sapiens
Source: DisGeNET, all sources
Class: Finding

Score 0.1 to 0.3 (11):
- GPC4 (glypican 4)
- HNRNPU (heterogeneous nuclear ribonucleoprotein U)
- ROR2 (ROR family WNT receptor 2)
- SOX4 (SRY-box transcription factor 4)
- TCF4 (transcription factor 4)
- ANKRD11 (ankyrin repeat domain 11)
- NXN (nucleoredoxin)
- EHMT1 (euchromatic histone lysine methyltransferase 1)
- TBCK (TBC1 domain containing kinase)
- NACC1 (nucleus accumbens associated 1)
- B3GLCT (beta 3-glucosyltransferase)

Disease: Exaggerated cupid's bow
UMLS: C1850629
